Organism: Canis lupus familiaris
Source: Gene Ontology annotations
Aspect: biological process
Evidence codes: IEA electronic annotation

Genes annotated directly (2):
- PNPT1 (polyribonucleotide nucleotidyltransferase 1): involved in, IEA
- STARD7 (StAR related lipid transfer domain containing 7): involved in, IEA

Further genes annotated to more specific terms (31):
A0A8I3MLJ4, A0A8I3NPM4, A0A8I3PDM7, ABCD1, ACTN3, CBFA2T3, COX7A1, COX7A2, COX7A2L, COXFA4L2, ETFRF1, IFNAR1, IFNLR1, IL10RB, ISCU, LOC119863903, MACROH2A1, MLXIPL, NOP53, NUPR1, OPN3, PINK1, PPIF, PRELID1, SHMT2,
SIRT3, SLC25A33, TEFM, TRAP1, TRPV4, VCP

GO term: regulation of cellular respiration
Any process that modulates the frequency, rate or extent of cellular respiration, the enzymatic release of energy from organic compounds.
Identifier: GO:0043457
Parent terms: is a regulation of generation of precursor metabolites and energy
Regulates: regulates cellular respiration
Child terms with annotated genes: negative regulation of cellular respiration (6); positive regulation of cellular respiration (9); regulation of aerobic respiration (25)
